GO term: terpenoid biosynthetic process
Species: Escherichia coli K-12
Database: Gene Ontology annotations
Description: The chemical reactions and pathways resulting in the formation of terpenoids, any member of a class of compounds characterized by an isoprenoid chemical structure.
Identifier: GO:0016114
Synonyms: terpenoid anabolism; terpenoid biosynthesis; terpenoid formation; terpenoid synthesis
Parent terms: is a terpenoid metabolic process; is a isoprenoid biosynthetic process
Child terms with annotated genes: geranyl diphosphate biosynthetic process (1); 4-amino-4-deoxy-alpha-L-arabinopyranosyl undecaprenyl phosphate biosynthetic process (2); trans, trans-farnesyl diphosphate biosynthetic process (1)
Aspect: biological process
Evidence codes: IEA electronic annotation

Genes annotated directly: involved in, IEA (6):
dxs ispA ispE ispF ispG ispH

Further genes annotated to more specific terms (2):
arnC arnD
